MELJUSO
Homo sapiens, Harmonizome dataset DepMap CRISPR Gene Dependency

Cutaneous Melanoma cell line (Cancer Dependency Map)

Link: https://depmap.org/portal/cell_line/ACH-000881
Set type: cell line
Association: gene-cell line associations by sensitivity of cell line to gene knockdown
Measurement: relative cell proliferation

Genes (439):
ACBD5, MGLL, NR1H2, GPD2, ENGASE, DHRS7B, VCF1, PEX16, NAT9, ELOVL6, HRAS, DUSP10, PEX12, TMEM235, KDM7A, TMEM41A, PEX19, PEX26, PHLDA2, NKX3-2, ST6GALNAC2, HOOK3, OR5H6, RAPGEF6, ABCD1,
PSG9, PDE4D, CAMSAP2, PEX5, PRSS1, OBSL1, IPO4, FZD10, CEP112, ZNF462, THAP4, ZNF543, NF2, SEC31A, PEX14, NFATC2, LGALS3BP, PEX10, UBE2F, MITF, CEP295NL, AGO2, PEX2, RHOT2, AADACL4,
APPBP2, AGPAT2, LRRTM2, ARHGAP22, DNAJC24, AIP, C22orf23, AMFR, KLF6, HTRA2, ZNF445, SELENOI, NUP62CL, ZFP57, ERP27, SLC29A3, MFSD11, CYLD, ZNF24, MTX2, CANT1, FOXJ1, SULT1A1, ZC3HAV1, FAABTP,
ZNF552, SPART, GAST, TMPRSS11D, IPO5, BCAS3, PGCKA1, KRIT1, OR2V2, RHOH, OGFR, WDR89, TMEM278, C11orf65, OR10G4, LOXL2, NCLN, SEC14L1, CENPQ, NT5C, CLDN9, OR2G6, OR2M5, ACOX1, TPST2,
SOAT1, WSB2, NRAS, SSTR2, KRTAP20-2, SKOR2, KCNK16, N4BP1, MR1, PPARD, KDELR3, MTX1, PAFAH1B3, FEM1C, OR5K4, HAX1, MAS1L, PEX7, JMJD8, UBE2O, PEX6, UCHL3, AGPAT1, HSD17B4, POMC,
ELOVL3, MTCH2, TMEM130, C1QTNF1, KCNH6, PRDX1, TAPBPL, LRP1, RAB14, MIF4GD, LILRA5, ZNF124, GNL1, GNG13, DUSP4, ATG16L2, RBFOX3, TMPRSS6, TFG, NAT2, GPR39, HDAC8, SOX10, ACSL1, ITPKA,
XPNPEP1, KAT6A, PITPNC1, HOXB5, NRCAM, ZACN, OR5B3, DCLRE1A, JAM3, PEX13, SH3PXD2B, H1-4, OR4N5, RAF1, ZNF689, PFKFB2, CRTC3, PEX1, GOPC, CSNK1G2, EIF4EBP1, MESD, AGL, HUNK, MATCAP1,
UBE3D, HLA-C, PDCD10, THOP1, C19orf73, MAP3K5, PRKCD, ST6GALNAC5, CST4, DLX4, GRIN1, TDP2, TM4SF4, ZC3H10, PPFIA3, RBM15B, CHRNA6, CLPB, PLSCR5, CLEC14A, FKTN, TMEM70, WNT2B, CYREN, MAFF,
MAP10, PPP1R15A, NTF4, EPG5, CFP, PCDHB8, MDM4, TUSC1, TMX1, VMO1, NHEJ1, RAX2, RGS16, SLC39A11, MAPK1, CDHR4, OR4C3, EDEM2, RNF214, AACS, SLC9A9, OR5H15, SQSTM1, PMVK, MAGEC2,
SLC26A11, MYADM, CDH2, TMEM250, SLC25A19, DOLPP1, GRIN3B, GALP, SMARCD1, SEC14L5, USP32, IL12A, ATAD3B, SIAH1, H4C1, CRTC2, GTF3C6, PEDS1, ZNF155, MASP1, PEX3, TBC1D16, KRTAP10-1, TP53I3, PSME3,
GABRR2, ATP8B3, FAM221A, VCF2, GALNT15, KCNU1, KIAA1191, H3-3B, LIF, GGCT, SOCS3, MANBAL, DERL2, CXCL17, NDST4, GNPDA2, ZEB2, SAMD15, DXO, NDUFA5, PPM1D, GPC6, CLIP1, RNASEH2C, SHOC2,
REV1, NLN, SLC2A6, RILPL1, GOLT1B, FBXL2, STK31, TOM1, LRGUK, PRKN, ZFR2, PSG5, MSI2, HOXB3, CD300A, MNT, MARK2, OPRL1, BNC1, APMAP, CKAP2L, CASKIN2, ZNF587, PI4K2A, BOK,
CA8, PIM3, ANKRD54, TGFB1I1, PAN3, TAOK3, OR6X1, TMEM147, SPOPL, WDR83OS, RNASEH2A, TRIB3, DNMT3B, NTRK1, HSPA14, ALCAM, EGLN1, C1orf116, GALK1, ITGB7, H1-0, SDK2, RNF133, ZKSCAN5, HS1BP3,
GPR18, DRAM1, PLIN4, PCDHA1, NHERF1, HNRNPA2B1, USP17L13, ACOT12, LRRC58, SEZ6, CREB3L4, SREBF1, SPIDR, MRI1, OR2V1, C3orf38, GLMN, MED23, VSTM2L, OR2M7, TSNARE1, CYP2A13, EMSY, H2BC14, SOX9,
MRPL2, CLEC18B, TAAR2, FBXO15, EMC6, RSPH14, GLRX3, LRATD2, MANF, MYH14, STK24, PTDSS1, MEIOB, CMYA5, AVPR1A, NENF, MAP4K4, AQP3, FSTL4, PAK1, MECR, HOXB9, OR8H3, PRR4, DNAJC25,
LENEP, CYP2E1, CYB5B, ZNF589, CCNP, TTPAL, FJX1, TOP1MT, PTPN13, KIAA2013, ZNF236, DMBT1, PGLS, AUH, OSBPL9, IGF1R, CCL4, SLC22A23, GSTA2, ARHGAP1, ISLR2, C1orf74, IRS2, MRPS15, MTERF3,
GSTA1, CENPU, NR1H4, H4C4, FKBP1A, LGR5, PRPSAP1, HEMK2, CDKL4, COMMD5, CCDC90B, TEAD1, GREM1, OTOP2, COP1, MBNL1, C17orf58, CMTM2, RENBP, MRM3, SEC62, HOXC13, JRKL, BPHL, FAM91A1,
SFTA2, PNMA6A, H3C11, KRTAP10-9, SMIM8, ZKSCAN3, KRTAP4-4, SYNGR3, DRICH1, SLC30A6, ABCA3, COL20A1, OR10H5, KRTAP19-8
